# Pericarditis

Organism: Homo sapiens
Source: Harmonizome dataset DISEASES Text-mining Gene-Disease Association Evidence Scores 2025
Set type: disease
Association: gene-disease associations from automated text-mining of biomedical literature
Measurement: association by text-mining

A pericardium disease that is characterized by an inflammation of the pericardium and has_symptom chest pain. (Human Disease Ontology, DOID_1787)

Genes (445):
CRP NPPB TNNI3 IL1B IL6 ACE2 ACE CKB CKMT2 CKM CKMT1B IL1A TNF PRG4 MEFV ALB CD4 IFNG TNNT2 NLRP3 GPT IL18 REN PRTN3 ADA
CD8A PIK3C2A F3 MPO IL10 CTLA4 F2 AGT IL2 MYH14 CXCL8 CD68 CD274 IFNA1 IL1RN SNRNP70 TRIM21 IL17A CASP1 MB TGFB1 PDCD1 IL1R1 TNFRSF1A CCL2
NPPA VWF TMPRSS2 PF4 IL4 GPT2 CXCL10 TRIM37 CSF2 CSF3 GJA5 TLR4 INS IFNA2 SSB CYP3A4 C3 SCN5A IL5 IFNA17 ATP4A NR3C2 ATP12A IFNA10 IFNA6
IFNA16 IFNA13 IFNA14 IFNA21 IFNA7 IFNA8 ERBB2 IFIH1 IFNA5 IFNA4 PLAT MVK IFNB1 NFKB1 NOD2 APOH VCAM1 TTN HLA-DRB1 ICAM1 TLR2 CD19 EDN1 IL33 PTPRC
IL1RAP TLR7 IL13 GJA1 MMEL1 SELE CD28 TNFSF13B RYR2 MME HP FURIN PF4V1 LGALS3 KCNH2 PLG CD80 CCL3 GLS2 IL7 SELP GLS EPO SLC5A2 CD86
MYD88 THBD TTR SERPINE1 CALB2 TOP2B SERPINC1 MMP9 GSDMD EXOSC10 SERPINA1 FCGR3B EGFR FCGR3A AVP ERVW-1 JAK2 CD34 FN1 PRF1 TLR9 TLR3 CEACAM5 CD40LG MSLN
CD1E KIT MYH7 CD1A CD1B GDF15 ERV3-1 ERVFRD-1 MYOM2 CCL5 FABP3 AGTR1 JAK1 POMC ADAMTS13 CXCL9 C4A STAT3 AKT1 ABL1 IL18BP HMGCR RO60 CASP3 HSPD1
FOXP3 CD1D CD163 PTGS2 MTOR NLRC4 DPP4 MYBPC3 CD1C GZMB ALK NOS3 SELL CYBB NLRP12 KCNJ2 SAA1 CD40 ITPKC BRAF CCL4 FCGR2A IL22 PTH KNG1
CCN2 P2RY12 NCAM1 FBL ITGAM PDCD1LG2 DNAH8 S100A12 TP53 STAT1 TPO PECAM1 FIP1L1 BTK TNFRSF10A PPIG IL37 P2RX7 APOE CACNA1C ELN LCN2 IRF3 MORC3 PXDN
MYH6 PXDNL MMP2 IL6R ADA2 AIM2 IL15 PIK3CD SAA2-SAA4 SAA2 CST3 IL36RN PDGFRA NLRP1 IL33R PSTPIP1 CXCR3 CD27 BCL2 MYL3 TNFAIP3 PIK3CA CD5 PCSK9 SAA4
IREB2 LAG3 PIK3CG ACR KCNA5 KRT7 MMP3 GAPDH PTPN22 CD38 SLC29A3 JUN KRT5 SH2D3A KCND3 BSG ADRB1 ICOS TG CBR3 TRIM33 SST CD52 HLA-B IL9
B2M PIK3CB TBP HMGB1 TLR8 IRAK1 IL36R TNFRSF25 FASLG CXCL1 SHOC2 ADAM17 IL38 APOB STAT4 ITGA2B XDH DSP FCGR1A CYCS TYK2 RHOA PLA2G7 CD44 C4B
ELANE LTF WT1 TNFRSF8 EDNRA TARS3 BCR CCL11 PYCARD CCL7 IRF5 LMNA ITGAX SCARB1 FLT3 F7 SDC1 CTSB PKP2 CTSL ADIPOQ TIMP1 EIF2AK2 HAVCR1 NEK7
PPARG DMD CXCL13 TNFRSF9 NELFCD CTNS IL2RA TARS2 CCR2 SPP1 MYL2 CD36 MUC1 HIF1A SLC28A3 KCNA3 CD247 ART1 SRC IGF1 TNFRSF13C IL7R LEP HAMP SCARB2
MBL2 TNFRSF1B UBA1 TLR1 CXADR C1R HAVCR2 CYP2C9 TARS1 MX1 PSMB8 CCR7 DUOX1 CTSS TRAF6 CCR5 ACTB DNASE1L3 FGF7 PDE5A LDLR IL3 BBOX1 HLA-DQA1 LTA
CXCL12 ACTC1 NKX2-1 MMP1 IRF7 TRAT1 IFI16 CYP2C19 CD69 NFKBIA GCG CYP2D6 ERCC6 ESR1 FGF23 NRG1 MAVS KCNQ1 SH2D3C KRAS CXCL11 ADM PTPN11 HSPB3 HARS1
FGF18 UNC13D KCNN3 FGF2 ITGB2 MAS1L FGF17 LPIN2 PYGB FGF5 FGF22 CGAS FGF6 FGF16 ENG FGF20 SMAD4 FGF4 RAG1 SIRT1 FGF3 STING1 OXCT1 APOA1 PTX3
HLA-DQB1 CEACAM1 CASP8 FGF8 CMA1 CP ANPEP C1S PRL MMP8 FGF9 FGF10 RNASE3 AGTR2 SMAD3 LAX1 EGF IL12RB1 TLR5 OLR1
